glycosphingolipid biosynthetic process
Mus musculus, miEAA, miRPathDB GO Biological process mature

microRNAs (1):
- mmu-miR-1960
